# Megakaryocyte, Liver

Organism: Homo sapiens
Source: CellMarker 2.0
Tissue: Liver
Condition: normal

Marker genes (1):
- PF4 (platelet factor 4): experiment (PMID 34986867)

Cell Ontology: CL:0000556
Papers: Hepatocellular carcinoma patients with high circulating cytotoxic T cells and intra-tumoral immune signature benefit from pembrolizumab: results from a single-arm phase 2 trial. Genome medicine 2022 (PMID 34986867)
